Organism: Xenopus tropicalis
Source: Alliance of Genome Resources disease annotations
Evidence codes: IEA electronic annotation

Associated genes (1):
- kcnt2 (potassium channel, sodium activated subfamily T, member 2): implicated via orthology, IEA based on KCNT2 (Hsa)

Disease: developmental and epileptic encephalopathy 57
A developmental and epileptic encephalopathy characterized by onset in the first days or months of life of refractory multifocal seizures, global developmental delay with hypotonia, variably impaired intellectual development, and poor or absent language that has material basis in heterozygous mutation in the KCNT2 gene on chromosome 1q31.
Identifier: DOID:0080284
Synonyms: DEE57; early infantile epileptic encephalopathy 57; EIEE57; KCNT2-RELATED DISORDER
Parent terms: is a early infantile epileptic encephalopathy; is a autosomal dominant disease; is a developmental and epileptic encephalopathy
